Organism: Homo sapiens
Source: Alliance of Genome Resources disease annotations
Evidence codes: IAGP association of genotype and phenotype

Associated genes (1):
- FOXE3 (forkhead box E3): implicated, IAGP

Disease: anterior segment dysgenesis 2
An anterior segment dysgenesis that has material basis in homozygous, compound heterozygous, or heterozygous mutation in the FOXE3 gene on chromosome 1p33.
Identifier: DOID:0080607
Synonyms: ASGD2; congenital absence of lens; congenital aphakia; congenital primary aphakia; CPA; CPAK
Parent terms: is a autosomal recessive disease; is a anterior segment dysgenesis; is a Aphakia
